germline cyst
Drosophila melanogaster, FlyBase phenotype annotations (phenotypic class, or the anatomical structure affected)

A developing unit of gametogenesis consisting of germline cells encapsulated by a layer of somatic cells.

Identifier: FBbt:00004875
Parent terms: is a multi-tissue structure
Child terms with annotated genes: male germline cyst (439); female germline cyst (787); male larval germline cyst (1)
Further genes annotated only to more specific terms: 1113

Genes whose perturbation gives this phenotype (37):
- alpha-Spec (alpha Spectrin): α-Spec<rg41> (germline clone) PMID:9012516
- asp (abnormal spindle): asp<DD9> PMID:8913753; asp<DD8> PMID:8913753; asp<DD1> PMID:8913753
- Axn (Axin): Axn<S044230> (somatic clone) PMID:12783796
- bam (bag of marbles): bam<hs.PO> (heat sensitive) PMID:15024390; bam<hs.PO> (ectopic, heat sensitive) PMID:15182671; bam<Δ86> (germline clone) PMID:15105369
- BicD (Bicaudal D): BicD<r> PMID:8269846; BicD<R26> PMID:8269846; BicD<R26> PMID:10851125
- Delta (delta): Delta<M> (germline clone) PMID:14536057
- egl (egalitarian): egl<1> PMID:8269846; egl<2> PMID:7835153; egl<1> PMID:9042857; 4 more
- fs(1)Yb (female sterile (1) Yb): fs(1)Yb<M104-1> PMID:10101118
- fws (four way stop): fws<Z0161> (male) PMID:12529436
- hazelnut: hazelnut<30.1> (germline clone) PMID:23450845
- hts (hu li tai shao): hts<1> PMID:10976056; hts<1> PMID:9012516; hts<1> PMID:12620983
- InR (Insulin-like receptor): InR<E19> (germline clone) PMID:16099985; InR<339> (germline clone) PMID:16099985; InR<353> (germline clone) PMID:16099985
- Khc (Kinesin heavy chain): Khc<27> (germ-line clone) PMID:16887820
- Mbs (Myosin binding subunit): Mbs<2-199> PMID:20542024
- mgr (merry-go-round): mgr<DD1> PMID:8913753
- milt (milton): milt<EY01559> (germ-line clone) PMID:16887820; milt<k14514b> (germ-line clone) PMID:16887820; milt<k06704> (germ-line clone) PMID:16887820
- mus301 (mutagen-sensitive 301): mus301<094> PMID:10851125
- N (Notch): N<55e11> PMID:14536057
- orb (oo18 RNA-binding protein): orb<F343> PMID:10851125
- Pcyt1 (Phosphocholine cytidylyltransferase 1): Pcyt1<99> PMID:14597574; Pcyt1<BN81> PMID:14597574
- pelo (pelota): pelo<1> PMID:16280348
- ph-p (polyhomeotic proximal): ph-p<lac> PMID:14993188
- piwi (P-element induced wimpy testis): piwi<1> (non-rescuable maternal effect) PMID:9851978
- polo (polo): polo<DD6> PMID:8913753; polo<DD4> PMID:8913753; polo<DD2> PMID:8913753; 1 more
- pum (pumilio): pum<unspecified> (ectopic) PMID:15182671
- sgg (shaggy): sgg<M1-1> (somatic clone) PMID:12783796
- sov (small ovary): sov<1> PMID:7768440; sov<2> PMID:7768440; sov<EA42> PMID:7768440; 1 more
- spn-A (spindle A): spn-A<3> PMID:10851125
- spn-B (spindle B): spn-B<1> PMID:10851125
- spn-D (spindle D): spn-D<2> PMID:10851125
- spn-E (spindle E): spn-E<1> PMID:10851125
- Src64B (Src oncogene at 64B): Src64B<ko> PMID:16775001; Src64B<Δ17> PMID:16775001
- stg (string): stg<knot> PMID:8913753
- stl (stall): stl<3> PMID:9927465; stl<4> PMID:9927465
- su(f) (suppressor of forked): su(f)<8> (heat sensitive) PMID:10354470
- Sxl (Sex lethal): Sxl<f4> PMID:9502731
- vas (vasa): vas<PH165> PMID:9521895
